Organism: Homo sapiens
Source: Harmonizome dataset GO Biological Process Annotations 2023
Set type: biological process
Association: gene-biological process associations from curated gene annotations
Measurement: association by literature curation

Genes (78):
- ANO1 (anoctamin 1)
- ANO10 (anoctamin 10)
- ANO2 (anoctamin 2)
- ANO3 (anoctamin 3)
- ANO4 (anoctamin 4)
- ANO5 (anoctamin 5)
- ANO6 (anoctamin 6)
- ANO7 (anoctamin 7)
- ANO8 (anoctamin 8)
- ANO9 (anoctamin 9)
- APOL1 (apolipoprotein L1)
- BEST1 (bestrophin 1)
- BSND (barttin CLCNK type accessory subunit beta)
- CFTR (CF transmembrane conductance regulator)
- CLCN1 (chloride voltage-gated channel 1)
- CLCN2 (chloride voltage-gated channel 2)
- CLCN3 (Cl-/H+ antiporter 3)
- CLCN4 (Cl-/H+ antiporter 4)
- CLCN5 (Cl-/H+ antiporter 5)
- CLCN6 (Cl-/H+ antiporter 6)
- CLCN7 (Cl-/H+ antiporter 7)
- CLCNKA (chloride voltage-gated channel Ka)
- CLCNKB (chloride voltage-gated channel Kb)
- CLIC1 (CLIC family member 1)
- CLIC2 (CLIC family member 2)
- CLIC3 (CLIC family member 3)
- CLIC4 (CLIC family member 4)
- CLIC5 (CLIC family member 5)
- FXYD1 (FXYD domain containing ion transport regulator 1)
- FXYD3 (FXYD domain containing ion transport regulator 3)
- GABRA1 (gamma-aminobutyric acid type A receptor subunit alpha1)
- GABRA2 (gamma-aminobutyric acid type A receptor subunit alpha2)
- GABRA3 (gamma-aminobutyric acid type A receptor subunit alpha3)
- GABRA4 (gamma-aminobutyric acid type A receptor subunit alpha4)
- GABRA5 (gamma-aminobutyric acid type A receptor subunit alpha5)
- GABRA6 (gamma-aminobutyric acid type A receptor subunit alpha6)
- GABRB1 (gamma-aminobutyric acid type A receptor subunit beta1)
- GABRB2 (gamma-aminobutyric acid type A receptor subunit beta2)
- GABRB3 (gamma-aminobutyric acid type A receptor subunit beta3)
- GABRE (gamma-aminobutyric acid type A receptor subunit epsilon)
- GABRG1 (gamma-aminobutyric acid type A receptor subunit gamma1)
- GABRG2 (gamma-aminobutyric acid type A receptor subunit gamma2)
- GABRG3 (gamma-aminobutyric acid type A receptor subunit gamma3)
- GLRA1 (glycine receptor alpha 1)
- GLRA2 (glycine receptor alpha 2)
- GLRA3 (glycine receptor alpha 3)
- GLRB (glycine receptor beta)
- LRRC8A (leucine rich repeat containing 8 VRAC subunit A)
- NMUR1 (neuromedin U receptor 1)
- OSTM1 (osteoclastogenesis associated transmembrane protein 1)
- PACC1 (proton activated chloride channel 1)
- SLC12A1 (solute carrier family 12 member 1)
- SLC12A2 (solute carrier family 12 member 2)
- SLC12A3 (solute carrier family 12 member 3)
- SLC12A4 (solute carrier family 12 member 4)
- SLC12A5 (solute carrier family 12 member 5)
- SLC12A6 (solute carrier family 12 member 6)
- SLC12A7 (solute carrier family 12 member 7)
- SLC12A8 (solute carrier family 12 member 8)
- SLC12A9 (solute carrier family 12 member 9)
- SLC17A7 (solute carrier family 17 member 7)
- SLC1A1 (solute carrier family 1 member 1)
- SLC1A3 (solute carrier family 1 member 3)
- SLC1A7 (solute carrier family 1 member 7)
- SLC26A1 (solute carrier family 26 member 1)
- SLC26A5 (solute carrier family 26 member 5)
- SLC26A6 (solute carrier family 26 member 6)
- SLC26A7 (solute carrier family 26 member 7)
- SLC26A8 (solute carrier family 26 member 8)
- SLC26A9 (solute carrier family 26 member 9)
- SLC4A1 (solute carrier family 4 member 1 (Diego blood group))
- SLC4A10 (solute carrier family 4 member 10)
- SLC4A8 (solute carrier family 4 member 8)
- SLC5A1 (solute carrier family 5 member 1)
- SLC5A8 (solute carrier family 5 member 8)
- SLC6A1 (solute carrier family 6 member 1)
- TTYH1 (tweety family member 1)
- TTYH3 (tweety family member 3)

Set: chloride transport
The directed movement of chloride into, out of or within a cell, or between cells, by means of some agent such as a transporter or pore. (Gene Ontology, GO_0006821)
Link: http://amigo.geneontology.org/amigo/term/GO_0006821
